Organism: Homo sapiens
Source: MSigDB 2026.2.Hs, GO biological process

Members (33):
- GNAS (GNAS complex locus)
- PPIB (peptidylprolyl isomerase B)
- SH3PXD2B (SH3 and PX domains 2B)
- MFSD2A (MFSD2 lysolipid transporter A, lysophospholipid)
- GHR (growth hormone receptor)
- BLOC1S6 (biogenesis of lysosomal organelles complex 1 subunit 6)
- FTO (FTO alpha-ketoglutarate dependent dioxygenase)
- STAT5B (signal transducer and activator of transcription 5B)
- STAT5A (signal transducer and activator of transcription 5A)
- GDF15 (growth differentiation factor 15)
- COL3A1 (collagen type III alpha 1 chain)
- STIL (STIL centriolar assembly protein)
- GHRH (growth hormone releasing hormone)
- VIL1 (villin 1)
- GHSR (growth hormone secretagogue receptor)
- MBD5 (methyl-CpG binding domain protein 5)
- BBS2 (Bardet-Biedl syndrome 2)
- APP (amyloid beta precursor protein)
- GHRL (ghrelin and obestatin prepropeptide)
- WDR11 (WD repeat domain 11)
- RASAL2 (RAS protein activator like 2)
- PRICKLE1 (prickle planar cell polarity protein 1)
- GHRHR (growth hormone releasing hormone receptor)
- SMO (smoothened, frizzled class receptor)
- PTCH1 (patched 1)
- SOD1 (superoxide dismutase 1)
- PLEC (plectin)
- EZR (ezrin)
- NPR2 (natriuretic peptide receptor 2)
- GUCA2B (guanylate cyclase activator 2B)
- EP300 (EP300 lysine acetyltransferase)
- GH1 (growth hormone 1)
- PLS1 (plastin 1)

Gene list: GOBP_MULTICELLULAR_ORGANISM_GROWTH
multicellular organism growth
Exact source: GO:0035264
